Organism: Mus musculus
Source: miEAA, miRTarBase mature

microRNAs (1):
mmu-miR-31-5p

microRNA set: Krt16
